LYL1 human tf ARCHS4 coexpression
Homo sapiens, Enrichr library ARCHS4 TFs Coexp

Set type: genes whose expression correlates most with the named gene across public RNA-seq samples
Resource: http://amp.pharm.mssm.edu/archs4

Genes (299):
ABCA7, ABTB1, AC018755.18, ACAP1, ACSS1, ADAM8, ADGRE2, ADGRE5, ADGRG3, ADIPOR1, AHSP, AIF1, ALAS2, ALOX5, ANKRD13D, AP5B1, APBB1IP, ARAP1, ARHGAP25, ARHGAP27, ARHGAP30, ARHGAP4, ARHGAP45, ARHGAP9, ARHGDIB,
ARHGEF1, ARMH1, ARRB2, ASCC2, ATG16L2, ATP2A3, B3GNT8, BCL2L1, BLVRB, BST1, BTK, C11orf21, C19orf38, CA1, CARD8, CARD9, CAT, CBFA2T3, CCDC88B, CCND3, CD244, CD34, CD37, CD53, CEACAM3,
CEACAM4, CFP, CLEC11A, CNPPD1, CNPY3, CORO1A, CORO7, CPPED1, CSF2RB, CSK, CTDSP1, CXCR1, CXCR2, CYBA, CYBC1, CYTH4, CYTL1, DEF6, DMTN, DOCK2, DOK1, DOK3, DPEP2, EFHD2, EGFL7,
EMID1, EPB42, EVI2B, FAM117A, FAM157A, FAM30B, FAM30C, FAM78A, FBXO7, FERMT3, FES, FFAR2, FGD3, FGR, FKBP8, FLI1, FLOT2, FMNL1, FPR1, GAB3, GAPT, GATA1, GBGT1, GFI1B, GHDC,
GMFG, GMIP, GMPR, GNA15, GNAI2, GP1BB, GPSM3, GPX1, GRK2, GRK6, GSDMD, GYPC, HBA1, HBA2, HBB, HBD, HBM, HBQ1, HCG27, HCK, HCLS1, HEXD, HHEX, HLA-E, HPS1,
HRH2, HSH2D, ICAM3, IFIT1B, IFITM2, IL17RA, INKA1, INPP5D, IRF5, ITGA2B, ITGA4, KCNAB2, KEL, KLF1, LAIR1, LAPTM5, LAT2, LCP2, LGALS9, LILRA2, LILRA6, LILRB3, LIMD2, LMO2, LRCH4,
LRRC25, LSP1, LST1, LYN, MACROH2A1, MAF1, MAN2A2, MAP2K3, MAP4K2, MBOAT7, MED25, MFNG, MIMS2, MMP25, MOB3A, MPP1, MYB, MYD88, MYO1F, MYO1G, NAA80, NADK, NAPRT, NBEAL2, NCF1,
NCF1C, NCF4, NCKAP1L, NCOA4, NFAM1, NMI, NPRL3, NR1H2, NRROS, NT5M, OAZ1, OR2W3, ORAI1, OSBP2, OSCAR, OXER1, P2RX1, PADI4, PARP10, PARVG, PHOSPHO1, PIK3CD, PIM1, PLCB2, PPM1F,
PPP6R1, PRAM1, PRKCD, PRSS57, PSTPIP1, PTK2B, PTPN6, PTPN7, PYCARD, PYCR2, R3HDM4, RAB37, RAB44, RAC2, RASAL3, RASGRP2, RASGRP4, RASSF1, RBM38, RCSD1, RGL4, RGS14, RGS19, RHOG, RILP,
RIN3, RNASET2, RNF10, RNF130, RNF166, RP11-34P13.15, RP4-669L17.8, RPS6KA1, S1PR4, SAP25, SASH3, SELL, SEPTIN6, SERPINB1, SH2D3C, SH3BP1, SHARPIN, SHKBP1, SIGLEC10, SIGLEC14, SIGLEC5, SIPA1, SIRPB1, SIRPB2, SLC12A9,
SLC25A37, SLC25A39, SLC39A3, SMAP2, SMIM1, SNX20, SPI1, SPN, ST6GALNAC4, STAT5A, STING1, STK40, STRADB, STXBP2, SYK, TAGLN2, TAL1, TALDO1, TANGO2, TBC1D10C, TBXAS1, TCIRG1, TESC, TGFB1, THEMIS2,
TIPE2, TMC6, TMC8, TMEM86B, TNFRSF10C, TNFSF13, TRIM58, TSC22D4, TSPAN32, TSPO2, TYK2, UBA7, UBXN6, UNC13D, VASP, VAV1, VSIR, WAS, WIPF1, XK, YPEL3, ZFP36L2, ZNF524, ZYX
